Gene set: sox1
Species: Homo sapiens
Database: Harmonizome dataset GeneRIF Biological Term Annotations
Description: SRY (sex determining region Y)-box 1. This intronless gene encodes a member of the SOX (SRY-related HMG-box) family of transcription factors involved in the regulation of embryonic development and in the determination of the cell fate. The encoded protein may act as a transcriptional activator after forming a protein complex with other proteins. In mice, a similar protein regulates the gamma-crystallin genes and is essential for lens development. [provided by RefSeq, Jul 2008] (NCBI Entrez Gene Database, 6656)
Set type: biological term
Association: gene-biological term associations from literature-supported statements describing functions of genes
Measurement: association by literature curation

Genes (9):
SFRP1 SOX1 SFRP2 PAX6 PAX1 SOX2 SFRP5 BMP1 SOX9
